GO term: negative regulation of T cell activation via T cell receptor contact with antigen bound to MHC molecule on antigen presenting cell
Species: Rattus norvegicus
Database: Gene Ontology annotations
Description: Any process that stops, prevents or reduces the frequency, rate or extent of T cell activation via T cell receptor contact with antigen bound to MHC molecule on antigen presenting cell.
Identifier: GO:2001189
Synonyms: negative regulation of T lymphocyte activation via T cell receptor contact with antigen bound to MHC molecule on antigen presenting cell; negative regulation of T-cell activation via T cell receptor contact with antigen bound to MHC molecule on antigen presenting cell; negative regulation of T-lymphocyte activation via T cell receptor contact with antigen bound to MHC molecule on antigen presenting cell
Parent terms: is a negative regulation of immune effector process; is a negative regulation of immune response; is a negative regulation of T cell activation; is a regulation of T cell activation via T cell receptor contact with antigen bound to MHC molecule on antigen presenting cell
Regulates: negatively regulates T cell activation via T cell receptor contact with antigen bound to MHC molecule on antigen presenting cell
Aspect: biological process
Evidence codes: ISO sequence orthology

Genes annotated directly (2):
- Havcr2 (hepatitis A virus cellular receptor 2): involved in, ISO
- Lgals3 (galectin 3): involved in, ISO
